Organism: Homo sapiens
Source: Harmonizome dataset DisGeNET Gene-Disease Associations
Set type: disease
Association: gene-disease associations curated from genetic association studies
Measurement: genetic association by data aggregation from genome-wide association and other genetic association studies

Genes (20):
- ALB (albumin)
- BCL2 (BCL2 apoptosis regulator)
- C12orf42 (chromosome 12 open reading frame 42)
- CD33 (CD33 molecule)
- CR2 (complement C3d receptor 2)
- FGFR1 (fibroblast growth factor receptor 1)
- ICAM1 (intercellular adhesion molecule 1)
- JAK2 (Janus kinase 2)
- KIT (KIT proto-oncogene, receptor tyrosine kinase)
- MPO (myeloperoxidase)
- NINJ1 (ninjurin 1)
- NOTCH1 (notch receptor 1)
- NRAS (NRAS proto-oncogene, GTPase)
- PDGFRA (platelet derived growth factor receptor alpha)
- PDGFRB (platelet derived growth factor receptor beta)
- PTPN11 (protein tyrosine phosphatase non-receptor type 11)
- SEC31A (SEC31 homolog A, COPII component)
- TLX1 (T cell leukemia homeobox 1)
- TPR (translocated promoter region, nuclear basket protein)
- ZMYM2 (zinc finger MYM-type containing 2)

Gene set: Adult T Lymphoblastic Lymphoma
Link: https://www.disgenet.org/browser/0/1/0/C1332213
